Relations of Homo sapiens AXL in MSigDB transcription factor motif sets, through Pathway Commons

AXL has its expression controlled by EBF2; FOXF2; GTF2A1; GTF2A2; MYOG; PAX4; SP1; TCF3.